# intracellular sodium-activated potassium channel activity

Organism: Homo sapiens
Source: Gene Ontology annotations
Aspect: molecular function
Evidence codes: IBA biological aspect of ancestor; IDA direct assay; IEA electronic annotation

Enables the transmembrane transfer of potassium by a channel that opens in response to stimulus by a sodium ion or ions. Transport by a channel involves facilitated diffusion of a solute (by an energy-independent process) involving passage through a transmembrane aqueous pore or channel, without evidence for a carrier-mediated mechanism. Sodium activated potassium channels have distinctive properties, including a large single channel conductance, subconductance states, and a block of single channel currents at positive potentials, similar to inward rectification.

Genes annotated directly (2):
- KCNT1 (potassium sodium-activated channel subfamily T member 1): enables, IDA PMID:37494189; IBA; IEA
- KCNT2 (potassium sodium-activated channel subfamily T member 2): enables, IDA PMID:14684870; IBA; IEA

Identifier: GO:0005228
Synonyms: intracellular sodium activated potassium channel activity
Parent terms: is a potassium channel activity; is a monoatomic ion-gated channel activity; is a ligand-gated monoatomic cation channel activity
